renal cast
Mus musculus, Mouse Genome Informatics, Mammalian Phenotype annotations of single-gene genotypes

any of the various casts formed from gelled protein precipitated in the distal convoluted tubules and collecting ducts of nephrons and molded to the tubular or duct lumen which dislodge and pass into the urine; types named for their constituent material include acellular casts (e.g. granular, hyaline, waxy, or fatty casts) and cellular casts (e.g. red or white blood cell casts)

Identifier: MP:0011402
Synonyms: renal tubular cast; renal tubule cast; urinary cast
Parent terms: is a abnormal nephron morphology

Genes whose perturbation gives this phenotype (35):
- a (nonagouti): A<y>/a PMID:5468422
- Actn4 (actinin alpha 4): Actn4<tm1Mrpk>/Actn4<tm1Mrpk> PMID:12782671
- Aprt (adenine phosphoribosyl transferase): Aprt<tm1Dwm>/Aprt<tm1Dwm> PMID:8864750
- Arhgdia (Rho GDP dissociation inhibitor alpha): Arhgdia<tm1Ytk>/Arhgdia<tm1Ytk> PMID:10498891
- Bcl2l11 (BCL2 like 11): Bcl2l11<tm1.1Ast>/Bcl2l11<tm1.1Ast> PMID:10576740
- C1galt1 (core 1 synthase, glycoprotein-N-acetylgalactosamine 3-beta-galactosyltransferase, 1): C1galt1<ptl1>/C1galt1<ptl1> PMID:17062753
- Cd151 (CD151 antigen): Cd151<tm1Nki>/Cd151<tm1Nki> PMID:17015618; Cd151<tm1Lka>/Cd151<tm1Lka> PMID:18787104
- Col4a1 (collagen, type IV, alpha 1): Col4a1<tm1.1Ics>/Col4a1<tm1.1Ics> PMID:26260163
- Col4a3 (collagen, type IV, alpha 3): Col4a3<tm1Jhm>/Col4a3<tm1Jhm> PMID:24262794; Col4a3<tm1Dec>/Col4a3<tm1Dec> PMID:20197625
- Col4a4 (collagen, type IV, alpha 4): Col4a4<bwk>/Col4a4<bwk> PMID:24522496; Col4a4<m1H>/Col4a4<m1H> PMID:31892712
- Fas (Fas cell surface death receptor): Fas<lpr>/Fas<lpr>
- Fasl (Fas ligand): Fasl<tm1.1Ast>/Fasl<tm1.1Ast> PMID:19794494
- Glis2 (GLIS family zinc finger 2): Glis2<tm1Amj>/Glis2<tm1Amj> PMID:18227149
- Golm1 (golgi membrane protein 1): Golm1<Gt(KST273)Byg>/Golm1<Gt(KST273)Byg> PMID:18830387
- Grm1 (glutamate receptor, metabotropic 1): Grm1<crv4>/Grm1<crv4> PMID:21356376
- Hmox1 (heme oxygenase 1): Hmox1<tm1Poss>/Hmox1<tm1Poss> PMID:10807584
- Magi2 (membrane associated guanylate kinase, WW and PDZ domain containing 2): Magi2<tm1Key>/Magi2<tm1Key> PMID:25271328
- Mocos (molybdenum cofactor sulfurase): Mocos<em2(IMPC)Ics>/Mocos<em2(IMPC)Ics> PMID:35372998
- Myo1e (myosin IE): Myo1e<tm1.1Flv>/Myo1e<tm1.1Flv> PMID:19005011; Myo1e<tm1.1Flv>/Myo1e<tm1.1Flv> PMID:22811491
- Nos3 (nitric oxide synthase 3, endothelial cell): Nos3<tm1Unc>/Nos3<tm1Unc> PMID:19036847
- Nphs2 (nephrosis 2, podocin): Nphs2<tm1Antc>/Nphs2<tm1Antc> PMID:14701729; Nphs2<tm2.1Antc>/Nphs2<tm2.1Antc> PMID:18288100
- Pcca (propionyl-Coenzyme A carboxylase, alpha polypeptide): Pcca<tm1Tmiy>/Pcca<tm1Tmiy> PMID:11461925
- Pdss2 (prenyl (solanesyl) diphosphate synthase, subunit 2): Pdss2<kd>/Pdss2<kd> PMID:5098070
- Prdx6 (peroxiredoxin 6): Prdx6<tm1Pgn>/Prdx6<tm1Pgn> PMID:12732627
- Ptgs2 (prostaglandin-endoperoxide synthase 2): Ptgs2<tm1Unc>/Ptgs2<tm1Unc> PMID:8521477
- Ret (ret proto-oncogene): Ret<tm3.1(RET)Jmi>/Ret<+> PMID:15469971
- Rhpn1 (rhophilin, Rho GTPase binding protein 1): Rhpn1<tm1Ktry>/Rhpn1<tm1Ktry> PMID:25071083
- Slc7a9 (solute carrier family 7 (cationic amino acid transporter, y+ system), member 9): Slc7a9<tm1Nune>/Slc7a9<tm1Nune> PMID:12915471
- Tlr4 (toll-like receptor 4): Tlr4<tm1Aki>/Tlr4<tm1Aki> PMID:18974879
- Tnfaip2 (tumor necrosis factor, alpha-induced protein 2): Tnfaip2<tm1.1Ohno>/Tnfaip2<tm1.1Ohno> PMID:33722931
- Tns1 (tensin 1): Tns1<tm1Efu>/Tns1<tm1Efu> PMID:9087448
- Tusc2 (tumor suppressor 2, mitochondrial calcium regulator): Tusc2<tm1Avi>/Tusc2<tm1Avi> PMID:17318811; Tusc2<tm1Avi>/Tusc2<+> PMID:17318811
- Uox (urate oxidase): Uox<tm1Bay>/Uox<tm1Bay> PMID:8290593
- urehr1: urehr1/urehr1 PMID:17264314
- Wt1 (WT1 transcription factor): Wt1<tm1Mlh>/Wt1<+> PMID:18040647
